nuclear mRNA surveillance (GO:0071028)
Homo sapiens, miEAA, GO Annotations indirect mature

microRNAs (63):
hsa-let-7b-5p, hsa-miR-10a-5p, hsa-miR-1277-5p, hsa-miR-1281, hsa-miR-129-5p, hsa-miR-1295b-3p, hsa-miR-1304-3p, hsa-miR-1307-3p, hsa-miR-190a-3p, hsa-miR-193b-3p, hsa-miR-222-3p, hsa-miR-24-3p, hsa-miR-30a-5p, hsa-miR-31-5p, hsa-miR-3163, hsa-miR-32-5p, hsa-miR-335-5p, hsa-miR-340-3p, hsa-miR-34a-5p, hsa-miR-3675-3p, hsa-miR-374c-3p, hsa-miR-3929, hsa-miR-410-3p, hsa-miR-4266, hsa-miR-4284,
hsa-miR-4478, hsa-miR-4485-5p, hsa-miR-4638-5p, hsa-miR-4649-3p, hsa-miR-4684-5p, hsa-miR-4717-3p, hsa-miR-4738-3p, hsa-miR-4747-3p, hsa-miR-4768-3p, hsa-miR-4772-3p, hsa-miR-4779, hsa-miR-484, hsa-miR-485-5p, hsa-miR-5011-5p, hsa-miR-5193, hsa-miR-548as-3p, hsa-miR-548c-3p, hsa-miR-5690, hsa-miR-5692a, hsa-miR-599, hsa-miR-6070, hsa-miR-615-3p, hsa-miR-6507-5p, hsa-miR-652-5p, hsa-miR-665,
hsa-miR-6741-3p, hsa-miR-6771-3p, hsa-miR-6791-3p, hsa-miR-6823-5p, hsa-miR-6827-3p, hsa-miR-6829-3p, hsa-miR-6884-5p, hsa-miR-6890-3p, hsa-miR-7160-5p, hsa-miR-889-3p, hsa-miR-92a-3p, hsa-miR-92b-3p, hsa-miR-942-3p
